Organism: Homo sapiens
Source: Enrichr library DisGeNET
Set type: genes associated with a disease
Resource: https://www.disgenet.org

Genes (252):
DISC1, GSK3B, STOX1, VSNL1, MAPT, MAOB, PPP1R3A, PPARGC1A, LDLR, PPARA, EBF3, ARRB2, MARK4, INS, ACE, NTM, ESR1, LEP, BAX, DAPK1, PLCE1, VDR, ERBB4, DKK1, ABCB1,
RBP4, C9orf72, TREML2, CLU, NRG1, MIR146A, FAS, HLA-DRB5, PTPRA, PLD3, APBB2, ZFPM1, MS4A6A, APOA4, ENO1, GAPDHS, SMUG1, CAT, CST3, CCR2, TF, GPNMB, SYNM, INSR, SIGLEC8,
SET, SGPL1, SLC30A4, FRMD4B, CYP2D6, EGR1, CTNNA3, ABCG5, ACHE, NECTIN2, F2, SLC6A4, SIGLEC14, SH3PXD2A, ABCA12, BACE1, SERPINA3, PLG, BLOC1S3, HTR2A, SLC18A3, DAP, CR1, PPARG, HHEX,
PHF1, IL6, HPGDS, NR3C2, GAB2, CALM1, CHRFAM7A, LAMC2, HMGCR, RPS3A, PYY, MTHFR, LRRTM3, TNF, SIRT1, CNTLN, EXOC3L2, ADAM12, CH25H, LRP1, BIN1, BCL2, CHRNA7, MME, EIF2S1,
IGF2R, APOD, NGF, MVP, DYRK1A, ADAM10, MCIDAS, TFCP2, CETP, GAPDH, PAXIP1, PTK2B, TMEM106B, CHRNB2, RELN, ALDH2, ANK3, TREM2, PIK3R1, APOE, JCAD, SORL1, DNMT3B, VLDLR, TLR4,
HFE, DRD2, GRN, CDK1, CASP3, FYN, BLMH, DNMT1, TPP1, IL10, PRNP, DHCR24, NLRP3, IDE, GFAP, NCSTN, ST18, APP, APOC1, TOMM40, HLA-DPB1, A2M, XPR1, AMPH, ABCA4,
ATXN1, C1D, SOD2, LEPR, MPO, CALHM1, CSF2, DNM2, STH, SLC8A1, PSENEN, PSEN2, VEGFA, TNK1, JAG2, ELAVL2, SORCS1, IL18, PSEN1, TARDBP, MS4A4A, SLC30A6, IGF1R, CYP46A1, IGF1,
PGBD1, CRH, CD33, VCP, EPHA1, BCHE, APC2, TLR2, CFH, NEDD9, TFAM, NRXN1, PCDH11Y, IGF2, LRP6, GALP, TMEM59, NOS3, TPI1, ABCA1, C10orf105, TYMS, PON2, ABCA7, CTSD,
PLAU, MTHFD1L, AMFR, CD2AP, PIN1, KIF11, PCDH11X, CDH23, TET1, CYP2J2, HMOX1, TYROBP, POLD1, MTRR, RPSA, ZNF224, PCK1, UNC5C, MS4A4E, UBQLN1, PLCG2, ZCWPW1, CDKN3, ATP5F1A, DNMBP,
ALOX5, CELF2, IMMP2L, SLC2A4, NPY, BDNF, GZMB, CSTB, ARC, PICALM, IL1B, DPYSL2, DRD3, WWC1, HTR2C, TFPI, TGFB1, SLC25A27, MED17, CD200, ABI3, LPA, DRD1, CYP2B6, MTG1,
CHAT, OLR1

Gene set: Alzheimer Disease, Late Onset
